# CRTAP

Organism: Homo sapiens
Source: Enrichr library BioPlex 2017
Set type: proteins that physically interact with the named protein or belong to its complex
Resource: http://bioplex.hms.harvard.edu/

Genes (14):
- ALX3 (ALX homeobox 3)
- CCDC120 (coiled-coil domain containing 120)
- COL8A2 (collagen type VIII alpha 2 chain)
- COLQ (collagen like tail subunit of asymmetric acetylcholinesterase)
- CSTF2T (cleavage stimulation factor subunit 2 tau variant)
- EDA (ectodysplasin A)
- EMID1 (EMI domain containing 1)
- INAVA (innate immunity activator)
- MBIP (MAP3K12 binding inhibitory protein 1)
- MIA3 (MIA SH3 domain ER export factor 3)
- P3H1 (prolyl 3-hydroxylase 1)
- SNRPN (small nuclear ribonucleoprotein polypeptide N)
- TSC22D4 (TSC22 domain family member 4)
- VPS37D (VPS37D subunit of ESCRT-I)
